microRNA set: chemokine activity (GO:0008009)
Species: Rattus norvegicus
Database: miEAA, GO Annotations indirect mature

microRNAs (2):
rno-miR-190a-5p, rno-miR-27b-3p
